# 3,3'-Dichlorobenzidine

Organism: Homo sapiens
Source: Harmonizome dataset CTD Gene-Chemical Interactions
Set type: chemical
Association: gene-chemical associations by manual literature curation
Measurement: association by literature curation

A biphenyl that has formula C12H10Cl2N2. (Chemical Entities of Biological Interest Ontology, CHEBI_82315)

Genes (11):
AHR, AR, BAX, BCL2, CASP3, CASP9, CYP4B1, HSPA4, POR, RUVBL2, YWHAQ

Link: http://ctdbase.org/detail.go?type=chem&acc=D015101
